Organism: Gallus gallus
Source: Gene Ontology annotations
Aspect: molecular function
Evidence codes: IEA electronic annotation

Genes annotated directly (1):
- IL12A (interleukin 12A): enables, IEA

GO term: interleukin-12 beta subunit binding
Binding to the beta subunit of interleukin-12.
Identifier: GO:0042163
Synonyms: CLMFp40 binding; IL-12B binding; IL-12p40 binding; NKSFp40 binding
Parent terms: is a interleukin-12 binding
